# type 3 galanin receptor binding

Organism: Sus scrofa
Source: Gene Ontology annotations
Aspect: molecular function
Evidence codes: IEA electronic annotation; ISS sequence or structural similarity

Binding to a type 3 galanin receptor.

Genes annotated directly (1):
- GAL (galanin and GMAP prepropeptide): enables, IEA; ISS

Identifier: GO:0031766
Parent terms: is a galanin receptor binding
